Organism: Mus musculus
Source: PathWhiz, Enrichment Map gene sets
Note: members projected from human orthologs

Genes (21):
Dld, Idh3a, Mpc1, Suclg1, Pcx, Dlst, Sdhc, Pdha1, Pdhb, Sdhb, Aco2, Sdhd, Fh1, Mdh1, Idh3g, Cs, Idh3b, Sdha, Dlat, Dhtkd1, Suclg2

Pathway: Mitochondrial Complex II Deficiency
Identifier: PW000524
